GO term: gamma-glutamyl carboxylase activity
Species: Mus musculus
Database: Gene Ontology annotations
Description: Catalysis of the reaction: peptidyl-glutamate + reduced vitamin K + CO2 + O2 = peptidyl-gamma-carboxyglutamate + vitamin K epoxide.
Identifier: GO:0008488
Parent terms: is a carboxy-lyase activity
Aspect: molecular function
Evidence codes: IBA biological aspect of ancestor; IDA direct assay; IEA electronic annotation; IMP mutant phenotype; ISO sequence orthology; ISS sequence or structural similarity

Genes annotated directly (1):
- Ggcx (gamma-glutamyl carboxylase): enables, IMP (part of peptidyl-glutamic acid carboxylation; part of protein maturation; occurs in endoplasmic reticulum lumen) PMID:17327402; IMP PMID:17327402; IDA (has input Bglap) PMID:25264202; IEA; 3 more
